# negative regulation of lipoprotein lipid oxidation

Organism: Rattus norvegicus
Source: Gene Ontology annotations
Aspect: biological process
Evidence codes: ISO sequence orthology; ISS sequence or structural similarity

Any process that decreases the rate, frequency or extent of lipoprotein lipid oxidation. Lipoprotein lipid oxidation is the modification of a lipoprotein by oxidation of the lipid group.

Genes annotated directly (1):
- Apod (apolipoprotein D): involved in, ISS; ISO

Identifier: GO:0060588
Parent terms: is a negative regulation of lipoprotein oxidation; is a negative regulation of lipid metabolic process; is a regulation of lipoprotein lipid oxidation
Regulates: negatively regulates lipoprotein lipid oxidation
